histamine transport
Mus musculus, Gene Ontology annotations

The directed movement of histamine into, out of or within a cell, or between cells, by means of some agent such as a transporter or pore. Histamine is a physiologically active amine, found in plant and animal tissue and released from mast cells as part of an allergic reaction in humans.

Identifier: GO:0051608
Parent terms: is a nitrogen compound transport
Child terms with annotated genes: histamine secretion (14); histamine uptake (4)
Aspect: biological process
Evidence codes: IEA electronic annotation; IMP mutant phenotype; ISO sequence orthology; ISS sequence or structural similarity

Genes annotated directly (3):
- Slc22a2 (solute carrier family 22 (organic cation transporter), member 2): involved in, ISS; ISO; IEA
- Slc29a4 (solute carrier family 29 (nucleoside transporters), member 4): involved in, ISS; IEA; ISO
- Slc22a3 (solute carrier family 22 (organic cation transporter), member 3): acts upstream of or within, IMP (occurs in basophil; occurs in bone marrow) PMID:16061728 | involved in, ISS; ISO; IEA

Further genes annotated to more specific terms (14):
Ada, Adcyap1, Adora3, Btk, Cckbr, Csf2, Edn1, Ednra, Ighe, Lyn, Rab44, Slc18a2, Snap23, Ywhaz
